Organism: Caenorhabditis elegans
Source: WormEnrichr library Coexpression Predicted GO Cellular Component 2018
Set type: genes predicted for the term from their co-expression with genes already linked to it

Genes (48):
aatf-1 bmk-1 C37H5.5 clsp-1 dcr-1 ddb-1 dis-3 E02H1.1 exos-7 F10E9.4 F52C12.6 F53E10.6 fcd-2 him-1 jmjd-1.2 leo-1 let-716 mes-3 mog-7 mtr-4 nol-10 nrde-1 nst-1 pro-1 pro-2
puf-12 rad-50 rbd-1 riok-2 rpoa-2 rpoa-49 rrp-1 rrsr-1 smc-4 tag-151 teg-4 tipn-1 toe-1 utp-14 utp-20 W09C3.4 W09C5.1 Y47G6A.9 Y52B11A.10 Y61A9LA.10 zhit-3 ZK1127.4 ZK1127.5

Gene list: nucleolus (GO:0005730)
